# SERPINF2

Organism: Homo sapiens
Source: Harmonizome dataset Pathway Commons Protein-Protein Interactions
Set type: interacting protein
Association: protein-protein associations from low-throughput or high-throughput protein-protein interaction data
Measurement: association by data aggregation

serpin peptidase inhibitor, clade F (alpha-2 antiplasmin, pigment epithelium derived factor), member 2. This gene encodes a member of the serpin family of serine protease inhibitors. The protein is a major inhibitor of plasmin, which degrades fibrin and various other proteins. Consequently, the proper function of this gene has a major role in regulating the blood clotting pathway. Mutations in this gene result in alpha-2-plasmin inhibitor deficiency, which is characterized by severe hemorrhagic diathesis. Multiple transcript variants encoding different isoforms have been found for this gene. [provided by RefSeq, Sep 2009] (NCBI Entrez Gene Database, 5345)

Genes (20):
BCAP31, CANX, CFD, CTRB1, DEFA1, ELANE, F11, F13A1, FGA, FN1, KLK13, KLK2, KLK6, PLAU, PLG, PRSS1, SERPINB12, SSR1, TGM2, UBC

Link: http://www.ncbi.nlm.nih.gov/gene/5345
